Disease: hatipoglu immunodeficiency syndrome
Species: Homo sapiens
Database: GenCC gene-disease validity submissions
Identifier: MONDO:0957229

Genes (1):
- DPP9 (dipeptidyl peptidase 9): strong (autosomal recessive, Labcorp Genetics (formerly Invitae)) PMID:28135719 PMID:28191890; moderate (autosomal recessive, PanelApp Australia) PMID:36112693 PMID:37544411
